Regulation of lipid metabolism by Peroxisome proliferator-activated receptor alpha (PPARalpha)
Homo sapiens, miEAA, miRPathDB Reactome mature

microRNAs (11):
- hsa-miR-429
- hsa-miR-1298-5p
- hsa-miR-30c-5p
- hsa-miR-485-3p
- hsa-miR-27a-3p
- hsa-miR-155-5p
- hsa-miR-6757-5p
- hsa-miR-3692-3p
- hsa-miR-33a-5p
- hsa-miR-574-3p
- hsa-miR-4641
